# SM2L.aap

Organism: Caenorhabditis elegans
Source: Alliance of Genome Resources curated wild-type expression

Diagonal tail muscle cell of pedigree SM2L.aap.

Genes expressed here (1):
- dig-1 (Mesocentin): (Nematoda Life Stage, in situ reporter) PMID:16887823

Identifier: WBbt:0007315
Parent terms: is a post-embryonic cell; is a diagonal muscle left
